Phocarctos hookeri: curated Gene Ontology annotations
Source: UniProt-GOA
Evidence codes: ISS sequence or structural similarity

mitochondrial inner membrane (cellular component, GO:0005743)
- MT-ND4L (NADH-ubiquinone oxidoreductase chain 4L): located in, ISS

respiratory chain complex I (cellular component, GO:0045271)
- MT-ND4L: part of, ISS

NADH dehydrogenase (ubiquinone) activity (molecular function, GO:0008137)
- MT-ND4L: enables, ISS
